Disease: autosomal dominant nocturnal frontal lobe epilepsy 4
Species: Danio rerio
Database: Alliance of Genome Resources disease annotations
Description: An autosomal dominant nocturnal frontal lobe epilepsy that has material basis in heterozygous mutation in the CHRNA2 gene on chromosome 8p21.
Identifier: DOID:0060685
Synonyms: autosomal dominant nocturnal frontal lobe epilepsy type 4; benign familial infantile convulsions 6; benign familial infantile seizures 6; BFIC6; BFIS6; CHRNA2-RELATED DISORDER
Parent terms: is a benign familial infantile epilepsy; is a autosomal dominant nocturnal frontal lobe epilepsy; is a Somnambulism
Evidence codes: IEA electronic annotation

Associated genes (2):
- chrna2a (cholinergic receptor nicotinic alpha 2a subunit): implicated via orthology, IEA based on CHRNA2 (Hsa)
- chrna2b (cholinergic receptor nicotinic alpha 2b subunit): implicated via orthology, IEA based on CHRNA2 (Hsa)
